# protein stabilization (GO:0050821)

Organism: Mus musculus
Source: miEAA, GO Annotations indirect mature

microRNAs (233):
mmu-let-7b-5p, mmu-miR-103-3p, mmu-miR-105, mmu-miR-10a-3p, mmu-miR-10a-5p, mmu-miR-10b-5p, mmu-miR-1187, mmu-miR-1188-5p, mmu-miR-1192, mmu-miR-1194, mmu-miR-1195, mmu-miR-1199-5p, mmu-miR-122-5p, mmu-miR-124-3p, mmu-miR-125b-5p, mmu-miR-1264-3p, mmu-miR-128-3p, mmu-miR-129-1-3p, mmu-miR-129-2-3p, mmu-miR-129-5p, mmu-miR-132-3p, mmu-miR-133a-3p, mmu-miR-134-5p, mmu-miR-136-5p, mmu-miR-138-5p,
mmu-miR-139-5p, mmu-miR-140-5p, mmu-miR-141-3p, mmu-miR-144-3p, mmu-miR-145a-5p, mmu-miR-148a-3p, mmu-miR-149-5p, mmu-miR-150-5p, mmu-miR-152-3p, mmu-miR-155-5p, mmu-miR-15a-5p, mmu-miR-16-5p, mmu-miR-17-5p, mmu-miR-181a-5p, mmu-miR-182-3p, mmu-miR-182-5p, mmu-miR-186-5p, mmu-miR-1896, mmu-miR-18a-5p, mmu-miR-190a-5p, mmu-miR-1912-3p, mmu-miR-1948-3p, mmu-miR-1960, mmu-miR-1971, mmu-miR-1981-5p,
mmu-miR-19a-3p, mmu-miR-19b-3p, mmu-miR-1a-3p, mmu-miR-203-3p, mmu-miR-205-5p, mmu-miR-206-3p, mmu-miR-208a-5p, mmu-miR-20a-5p, mmu-miR-211-5p, mmu-miR-212-3p, mmu-miR-212-5p, mmu-miR-214-3p, mmu-miR-216a-5p, mmu-miR-217-5p, mmu-miR-21a-5p, mmu-miR-223-3p, mmu-miR-23a-5p, mmu-miR-23b-3p, mmu-miR-23b-5p, mmu-miR-24-3p, mmu-miR-25-3p, mmu-miR-26a-5p, mmu-miR-26b-5p, mmu-miR-27a-3p, mmu-miR-27a-5p,
mmu-miR-27b-3p, mmu-miR-290a-5p, mmu-miR-291a-3p, mmu-miR-291a-5p, mmu-miR-291b-5p, mmu-miR-292a-5p, mmu-miR-294-3p, mmu-miR-295-3p, mmu-miR-297a-5p, mmu-miR-297b-5p, mmu-miR-297c-5p, mmu-miR-298-5p, mmu-miR-29a-3p, mmu-miR-29b-1-5p, mmu-miR-29b-3p, mmu-miR-301a-3p, mmu-miR-301b-3p, mmu-miR-302a-3p, mmu-miR-302b-3p, mmu-miR-302d-3p, mmu-miR-3064-5p, mmu-miR-3065-5p, mmu-miR-3071-5p, mmu-miR-3074-1-3p, mmu-miR-3082-5p,
mmu-miR-3084-3p, mmu-miR-3085-3p, mmu-miR-3087-3p, mmu-miR-3089-5p, mmu-miR-3090-5p, mmu-miR-3095-5p, mmu-miR-3098-5p, mmu-miR-30e-5p, mmu-miR-3102-3p, mmu-miR-3102-5p, mmu-miR-3105-3p, mmu-miR-3110-3p, mmu-miR-3110-5p, mmu-miR-3113-5p, mmu-miR-324-3p, mmu-miR-324-5p, mmu-miR-326-3p, mmu-miR-329-3p, mmu-miR-335-3p, mmu-miR-338-3p, mmu-miR-339-5p, mmu-miR-340-5p, mmu-miR-343, mmu-miR-344d-3p, mmu-miR-344e-3p,
mmu-miR-344f-3p, mmu-miR-346-3p, mmu-miR-3470a, mmu-miR-3470b, mmu-miR-3471, mmu-miR-3473a, mmu-miR-3473c, mmu-miR-34a-5p, mmu-miR-34b-5p, mmu-miR-34c-5p, mmu-miR-362-3p, mmu-miR-362-5p, mmu-miR-363-5p, mmu-miR-365-3p, mmu-miR-369-3p, mmu-miR-374b-5p, mmu-miR-377-3p, mmu-miR-380-3p, mmu-miR-381-3p, mmu-miR-3965, mmu-miR-410-3p, mmu-miR-421-5p, mmu-miR-425-5p, mmu-miR-448-5p, mmu-miR-449a-5p,
mmu-miR-449b, mmu-miR-449c-5p, mmu-miR-455-5p, mmu-miR-465a-5p, mmu-miR-465b-5p, mmu-miR-465c-5p, mmu-miR-466a-5p, mmu-miR-466d-5p, mmu-miR-466e-5p, mmu-miR-466f-3p, mmu-miR-466f-5p, mmu-miR-466h-5p, mmu-miR-466i-3p, mmu-miR-466i-5p, mmu-miR-466j, mmu-miR-466k, mmu-miR-466l-3p, mmu-miR-466l-5p, mmu-miR-466m-3p, mmu-miR-466m-5p, mmu-miR-466n-5p, mmu-miR-466o-3p, mmu-miR-466p-5p, mmu-miR-466q, mmu-miR-467f,
mmu-miR-484, mmu-miR-486a-5p, mmu-miR-494-3p, mmu-miR-495-3p, mmu-miR-496a-3p, mmu-miR-499-5p, mmu-miR-500-3p, mmu-miR-501-3p, mmu-miR-509-5p, mmu-miR-5101, mmu-miR-5107-5p, mmu-miR-5113, mmu-miR-5123, mmu-miR-5125, mmu-miR-5127, mmu-miR-5135, mmu-miR-539-3p, mmu-miR-541-5p, mmu-miR-543-3p, mmu-miR-568, mmu-miR-574-5p, mmu-miR-590-3p, mmu-miR-615-5p, mmu-miR-665-3p, mmu-miR-669c-3p,
mmu-miR-669f-3p, mmu-miR-669m-5p, mmu-miR-669n, mmu-miR-672-5p, mmu-miR-673-5p, mmu-miR-686, mmu-miR-687, mmu-miR-691, mmu-miR-692, mmu-miR-694, mmu-miR-696, mmu-miR-6999-5p, mmu-miR-703, mmu-miR-7033-5p, mmu-miR-7054-5p, mmu-miR-706, mmu-miR-709, mmu-miR-7222-3p, mmu-miR-742-3p, mmu-miR-758-3p, mmu-miR-759, mmu-miR-7a-1-3p, mmu-miR-7a-2-3p, mmu-miR-7a-5p, mmu-miR-7b-5p,
mmu-miR-804, mmu-miR-872-5p, mmu-miR-873a-5p, mmu-miR-876-5p, mmu-miR-877-3p, mmu-miR-883a-3p, mmu-miR-883b-3p, mmu-miR-9-5p
